glycerophospholipid metabolic process
Aspergillus nidulans FGSC A4, Gene Ontology annotations

The chemical reactions and pathways involving glycerophospholipids, any derivative of glycerophosphate that contains at least one O-acyl, O-alkyl, or O-alkenyl group attached to the glycerol residue.

Identifier: GO:0006650
Synonyms: glycerophospholipid metabolism; phosphoglyceride metabolic process; phosphoglyceride metabolism
Parent terms: is a phospholipid metabolic process; is a glycerolipid metabolic process
Child terms with annotated genes: GPI anchor metabolic process (29); phosphatidylserine metabolic process (3); phosphatidylethanolamine metabolic process (11); CDP-diacylglycerol metabolic process (2); phosphatidylcholine metabolic process (8); phosphatidylglycerol metabolic process (6); phosphatidic acid metabolic process (11); glycerophospholipid biosynthetic process (77); glycerophospholipid catabolic process (6); phosphatidylinositol metabolic process (17); 1-phosphatidyl-1D-myo-inositol 4,5-bisphosphate metabolic process (1)
Aspect: biological process
Evidence codes: IEA electronic annotation

Genes annotated directly (1):
- ANIA_07314 (phosphatidylinositol-3,5-bisphosphate 5-phosphatase): involved in, IEA

Further genes annotated to more specific terms (96):
- ANIA_00315 (uncharacterized protein)
- ANIA_03132 (putative Zn-dependent hydrolase/oxidoreductase family protein)
- ANIA_02008 (phosphatidylglycerophosphatase)
- ANIA_06530 (lysophospholipid acyltransferase)
- ANIA_10682 (VAC14 family protein)
- ANIA_07233 (alpha/beta fold hydrolase)
- ANIA_10156 (putative ethanolamine kinase)
- ANIA_04303 (ethanolamine-phosphate cytidylyltransferase)
- ANIA_11023 (putative inositol 5-phosphatase)
- ANIA_00137 (glycerophosphocholine phosphodiesterase)
- ANIA_02096 (putative glycerol:H+ symporter (Gup1))
- ANIA_02720 (alpha/beta fold hydrolase)
- ANIA_03841 (putative phosphoinositide phosphatase (Sac1))
- choC
- ANIA_10701 (CDP-diacylglycerol-serine O-phosphatidyltransferase)
- ANIA_06128 (uncharacterized protein)
- ANIA_04046 (putative alpha/beta hydrolase)
- ANIA_01263 (adenosylhomocysteinase)
- ANIA_00925 (SacI domain protein)
- ANIA_00716 (phosphatidate cytidylyltransferase)
- ANIA_08053 (putative inositol polyphosphate phosphatase)
- ANIA_05414 (uncharacterized protein)
- ANIA_00392 (endonuclease/exonuclease/phosphatase family protein)
- ANIA_04549 (putative HAD superfamily hydrolase)
- ANIA_07650 (putative Rho GTPase activator (Sac7))
- ANIA_06375 (uncharacterized protein)
- ANIA_00156 (inositol polyphosphate multikinase)
- ANIA_06890 (putative UV radiation resistance protein (UVRAG))
- ANIA_04947 (dolichyl-phosphate beta-D-mannosyltransferase)
- gwt1 (glucosaminyl-phosphotidylinositol O-acyltransferase)
- ANIA_11161 (phosphatidylserine decarboxylase family protein)
- ANIA_00636 (phosphatidylinositol N-acetylglucosaminyltransferase SPT14)
- ANIA_10190 (Atg14 domain-containing protein)
- ANIA_02940 (glycerophosphocholine acyltransferase)
- ANIA_05211 (1-phosphatidylinositol-3-phosphate 5-kinase FAB1)
- ANIA_03826 (GPI-anchor transamidase subunit GAB1)
- ANIA_10699 (IQ calmodulin-binding motif protein)
- ANIA_00871 (GPI-anchor transamidase)
- smp3 (glycosylphosphatidylinositol-alpha 1,2 mannosyltransferase smp3)
- mcd4
- ANIA_10611 (mismatch repair ATPase MSH2)
- PSD2
- ANIA_08288 (SacI domain and endonuclease/exonuclease/phosphatase family protein)
- ANIA_10791 (1-phosphatidylinositol 4-kinase LSB6)
- ANIA_02261 (CDP-diacylglycerol--glycerol-3-phosphate 3-phosphatidyltransferase)
- ANIA_00367 (uncharacterized protein)
- ANIA_07745 (phosphatase family protein)
- ANIA_07989 (putative phosphatidylserine decarboxylase)
- ANIA_01357 (choline-phosphate cytidylyltransferase)
- ANIA_03276 (SDR family oxidoreductase)
- AN1769
- ANIA_06880 (inositol polyphosphate kinase KCS1)
- choA
- ANIA_06367 (phosphatidylinositol phosphate kinase family protein)
- atg15 (triglyceride lipase ATG15)
- ANIA_01796 (putative manganese ion homeostasis (Fr))
- ANIA_01675 (lysophospholipase family protein)
- ANIA_00906 (karyopherin beta)
- ANIA_05379 (SDR family oxidoreductase)
- ANIA_05564 (phosphatidyl synthase)
- ANIA_06580 (cardiolipin synthase)
- ANIA_04235 (PGAP3/PER1 family protein)
- ANIA_05868 (sterol homeostasis protein ARV1)
- ANIA_10875 (SDR family oxidoreductase)
- PIG-S (GPI-anchor transamidase GPI17)
- las21 (mannose-ethanolamine phosphotransferase LAS21)
- ANIA_02586 (uncharacterized protein)
- ANIA_00929 (putative choline kinase)
- ANIA_00913 (CDP-diacylglycerol--inositol 3-phosphatidyltransferase)
- gpi10 (putative glycosylphosphatidylinositol-alpha 1,2 mannosyltransferase)
- ANIA_11126 (lysophospholipid acyltransferase family protein)
- ANIA_06139 (1-acylglycerol-3-phosphate O-acyltransferase SLC1)
- stt4 (1-phosphatidylinositol 4-kinase STT4)
- ANIA_00910 (phosphatidylserine decarboxylase 1)
- ANIA_04991 (inositol phosphorylceramide synthase aurA)
- ANIA_04495 (uncharacterized protein)
- ANIA_00049 (PIG-L family deacetylase)
- ANIA_03085 (phosphatidyl synthase)
- cds1 (phosphatidate cytidylyltransferase)
- ANIA_07792 (uncharacterized protein)
- phoC (putative cyclin dependent kinase inhibitor Pho81)
- ANIA_06211 (protein plaA)
- pigc (phosphatidylinositol N-acetylglucosaminyltransferase)
- qutG
- ANIA_04778 (aminoalcoholphosphotransferase)
- ANIA_08070 (protein pigP)
- gpi14
- ANIA_10421 (MBL fold metallo-hydrolase)
- pbn1
- ANIA_06589 (mannose-ethanolamine phosphotransferase GPI13)
- ANIA_04709 (phosphatidylinositol 3-kinase VPS34)
- pldA (protein pldA)
- ANIA_02766 (1-phosphatidylinositol-4-phosphate 5-kinase)
- ANIA_03177 (diacylglycerol kinase)
- ANIA_05011 (putative integral plasma membrane protein)
- ANIA_10157 (PIG-Y family protein)
